Organism: Homo sapiens
Source: Harmonizome dataset NURSA Protein Complexes
Set type: protein complex
Association: protein-protein complex associations by identification of protein in complex recovered using IP-MS
Measurement: protein complex by immuno-precipitation followed by mass spectrometry

Genes (59):
- RBFOX2 (RNA binding fox-1 homolog 2)
- TNPO2 (transportin 2)
- MATR3 (matrin 3)
- RFC5 (replication factor C subunit 5)
- GAPDH (glyceraldehyde-3-phosphate dehydrogenase)
- DDX3Y (DEAD-box helicase 3 Y-linked)
- SFPQ (splicing factor proline and glutamine rich)
- GATAD2B (GATA zinc finger domain containing 2B)
- PRPF19 (pre-mRNA processing factor 19)
- TUBA1B (tubulin alpha 1b)
- TUBB (tubulin beta class I)
- PCBP2 (poly(rC) binding protein 2)
- PCBP1 (poly(rC) binding protein 1)
- HDAC1 (histone deacetylase 1)
- MSH6 (mutS homolog 6)
- NCOA5 (nuclear receptor coactivator 5)
- ITPRIPL1 (ITPRIP like 1)
- GTF2IRD1 (GTF2I repeat domain containing 1)
- PRMT3 (protein arginine methyltransferase 3)
- FLNA (filamin A)
- PTBP1 (polypyrimidine tract binding protein 1)
- NRXN2 (neurexin 2)
- RBMXL1 (RBMX like 1)
- HNRNPM (heterogeneous nuclear ribonucleoprotein M)
- FHL3 (four and a half LIM domains 3)
- KHSRP (KH-type splicing regulatory protein)
- EEF1A1 (eukaryotic translation elongation factor 1 alpha 1)
- PER2 (period circadian regulator 2)
- MAD1L1 (mitotic arrest deficient 1 like 1)
- DDX17 (DEAD-box helicase 17)
- ACTB (actin beta)
- TUBA3E (tubulin alpha 3e)
- EEF1A2 (eukaryotic translation elongation factor 1 alpha 2)
- TARDBP (TAR DNA binding protein)
- DDX5 (DEAD-box helicase 5)
- HSPD1 (heat shock protein family D (Hsp60) member 1)
- GBP4 (guanylate binding protein 4)
- TUBB4B (tubulin beta 4B class IVb)
- HSPA8 (heat shock protein family A (Hsp70) member 8)
- SEPTIN6 (septin 6)
- TRIP13 (thyroid hormone receptor interactor 13)
- LMOD1 (leiomodin 1)
- RACGAP1 (Rac GTPase activating protein 1)
- RUVBL1 (RuvB like AAA ATPase 1)
- CCT8 (chaperonin containing TCP1 subunit 8)
- ACTL6A (actin like 6A)
- HSPA6 (heat shock protein family A (Hsp70) member 6)
- GTF2I (general transcription factor IIi)
- CHD6 (chromodomain helicase DNA binding protein 6)
- HNRNPH2 (heterogeneous nuclear ribonucleoprotein H2)
- HSPA1B (heat shock protein family A (Hsp70) member 1B)
- CCAR2 (cell cycle and apoptosis regulator 2)
- DSP (desmoplakin)
- SEPTIN9 (septin 9)
- CEP170 (centrosomal protein 170)
- HSPA5 (heat shock protein family A (Hsp70) member 5)
- LMNA (lamin A/C)
- DDX39A (DExD-box helicase 39A)
- RUVBL2 (RuvB like AAA ATPase 2)

Gene set: BL2440 (RBM9)
